# Membrane Depolarization During Cardiac Muscle Cell Action Potential (GO:0086012)

Organism: Homo sapiens
Source: Enrichr library GO Biological Process 2026
Set type: genes annotated to a Gene Ontology biological process
Resource: http://www.geneontology.org/

Genes (17):
ANK2, ATP1A2, CACNA1C, CACNA1D, CACNA1G, CACNA2D1, CACNB2, HCN2, HCN4, KCNJ2, SCN1B, SCN2B, SCN3B, SCN4B, SCN5A, SLC8A1, TRPM4
